# endothelin B receptor binding

Organism: Homo sapiens
Source: miEAA, miRPathDB GO Molecular function mature

microRNAs (5):
- hsa-miR-4727-5p
- hsa-miR-4768-5p
- hsa-miR-4769-3p
- hsa-miR-6817-5p
- hsa-miR-6833-3p
